Phenotype: decreased uterus weight
Species: Rattus norvegicus
Database: Rat Genome Database, Mammalian Phenotype annotations
Description: reduction in the weight of the female organ of gestation
Identifier: MP:0004905
Synonyms: decreased metra weight; decreased metral weight; decreased uterine weight; reduced uterine weight; reduced uterus weight
Parent terms: is a small uterus; is a abnormal uterus weight

Genes whose perturbation gives this phenotype (1):
- Esr2 (estrogen receptor 2): PMID:28520870
